# type 1 diabetes

Organism: Homo sapiens
Source: Harmonizome dataset GAD Gene-Disease Associations
Set type: disease
Association: gene-disease associations curated from genetic association studies
Measurement: genetic association by data aggregation from genome-wide association and other genetic association studies

disease cluster belonging to disease group immune (Genetic Association Database)

Genes (50):
CENPW IL2RA RMI2 CD226 PGM1 LPAR3 AFF3 C1QTNF6 RTL1 IKZF4 IL10 DIO3 PTPN11 ORMDL3 DLK1 IL2 TRAFD1 NAA25 ERBB3 SUOX PRM3 CLEC16A PHTF1 CDK2 PTPN22
IL27 GLIS3 COBL MEG3 TYK2 PRKCQ RASGRP1 RAB5B IFIH1 BACH2 PTPN1 TNP2 UBASH3A OAS1 PTPN2 CD69 INS RNLS HLA-DRB1 CTLA4 SH2B3 CTSH CAPSL IL7R HLA-E
